GRK4 (G protein-coupled receptor kinase 4)
Homo sapiens, PTMsigDB

Category: kinase substrate sites curated by PhosphoSitePlus

Substrates and sites (2):
- BDKRB2 (bradykinin receptor B2): S366; S375; S373
- GRK4 (G protein-coupled receptor kinase 4): S10; S430; S419; S139; T426; S249; S244; S485; T256
